Organism: Mus musculus
Source: PathWhiz, Enrichment Map gene sets
Note: members projected from human orthologs

Genes (60):
Abcc8, Abcc9, Adrb1, Atp1a1, Atp1a2, Atp1a3, Atp1b1, Atp1b2, Atp1b3, Atp2a2, Cacna1c, Cacna1g, Cacna1h, Cacna2d2, Cacnb1, Chrm2, Comt, Cyp1a2, Cyp2c50, Cyp2e1, Cyp3a16, Dlg1, Dnajb11, Ephx1, Erp29,
Hcn4, Hspa5, Hyou1, Kcna5, Kcnd3, Kcne1, Kcne2, Kcnh2, Kcnj11, Kcnj2, Kcnj3, Kcnj4, Kcnj5, Kcnj8, Kcnk1, Kcnq1, Nqo1, Pdia2, Pdia4, Pdia6, Ppib, Prkaca, Prkar1a, Ryr2, Scn5a,
Sdf2l1, Slc8a1, Snta1, Sntb1, Sntb2, Tpm2, Ugt1a1, Ugt1a5, Ugt1a6a, Ugt1a9

Pathway: Phenytoin (Antiarrhythmic) Action Pathway
Identifier: PW000380
